negative regulation of leukocyte adhesion to arterial endothelial cell (GO:1904998)
Rattus norvegicus, miEAA, GO Annotations indirect mature

microRNAs (3):
rno-miR-135a-5p, rno-miR-146a-5p, rno-miR-146b-5p
